Gene set: single-stranded DNA endodeoxyribonuclease activity (GO:0000014)
Species: Caenorhabditis elegans
Database: WormEnrichr library Coexpression Predicted GO Molecular Function 2018
Set type: genes predicted for the term from their co-expression with genes already linked to it

Genes (166):
T05H10.1, such-1, sinh-1, tbc-2, xpc-1, ocrl-1, msh-6, F52B5.2, parp-1, puf-3, npp-9, uri-1, athp-2, cpb-3, kca-1, cec-10, tdc-1, rrf-3, ZK973.1, chl-1, mig-5, npp-14, spd-2, cye-1, F55A11.4,
usp-46, atx-3, npp-10, usp28, rpn-2, wee-1.3, lex-1, uba-1, C27D9.1, com-1, sart-3, hmg-12, ani-2, aka-1, T16G12.6, daf-18, gla-3, ari-1.4, par-4, scc-1, nish-1, kin-18, dog-1, eri-1, ima-2,
ima-1, cas-2, clk-2, him-1, ego-1, sdha-2, aptf-3, mex-5, vha-7, sin-3, perm-1, egg-4, rde-1, hpr-17, glh-3, hop-1, mex-1, daz-1, hira-1, cku-70, gly-14, glh-2, pms-2, wago-1, abi-1,
rme-2, him-6, gld-3, mes-4, tim-1, cdc-48.1, thoc-2, polh-1, sqv-1, pold-1, inx-22, ced-3, parg-1, xpf-1, drsh-1, uba-2, snpc-1.2, rtel-1, pash-1, nmy-2, polq-1, wrn-1, mre-11, exo-1, mrp-7,
inx-14, Y48B6A.10, T12C9.7, xpb-1, tbcd-1, msh-2, smgl-2, mrp-4, fcd-2, prg-1, rnp-8, cep-1, pgap-1, puf-8, klp-19, met-2, klp-18, mog-7, F52C6.3, puf-6, gld-1, dna-2, him-3, ufd-3, atl-1,
sep-1, Y57A10A.31, mut-7, puf-7, pole-1, spn-4, aap-1, nfx-1, K12D12.5, prde-1, zyg-9, cgh-1, msh-5, F56D2.2, natc-1, ythc-2, rga-3, rcor-1, icp-1, mcm-10, tdpt-1, glp-1, him-18, cdc-25.1, cpar-1,
apc-1, drp-1, srgp-1, zipt-7.1, plk-1, samp-1, chs-1, C17G10.1, rskn-1, zyg-11, nse-1, egg-5, ipla-3, orc-1, sel-5, exo-3
